phosphatidylinositol binding
Mus musculus, Gene Ontology annotations

Binding to an inositol-containing glycerophospholipid, i.e. phosphatidylinositol (PtdIns) and its phosphorylated derivatives.

Identifier: GO:0035091
Synonyms: phosphoinositide binding
Parent terms: is a anion binding
Aspect: molecular function
Evidence codes: IBA biological aspect of ancestor; IDA direct assay; IEA electronic annotation; IMP mutant phenotype; ISO sequence orthology; ISS sequence or structural similarity

Genes annotated directly (34):
- Pitpna (phosphatidylinositol transfer protein, alpha): enables, IDA PMID:8049244; IBA; ISO; IEA
- Wdpcp (WD repeat containing planar cell polarity effector): enables, IDA PMID:35427153
- Fcho2 (FCH domain only 2): enables, IDA PMID:21762413
- Sbf2 (SET binding factor 2): enables, IDA PMID:16399794
- Itpr1 (inositol 1,4,5-trisphosphate receptor 1): enables, IDA PMID:17327232; IDA PMID:20813840; IDA PMID:8663526; IBA; 1 more
- Dab2 (disabled 2, mitogen-responsive phosphoprotein): enables, IDA PMID:12234931
- Snx13 (sorting nexin 13): enables, IEA; IBA; ISO
- Itpr2 (inositol 1,4,5-triphosphate receptor 2): enables, IDA PMID:17327232; IDA PMID:8063813; IBA; IEA
- Cidec (cell death-inducing DFFA-like effector c): enables, IDA PMID:30361435
- Mreg (melanoregulin): enables, IDA PMID:19240024
- Pitpnc1 (phosphatidylinositol transfer protein, cytoplasmic 1): enables, IDA PMID:12562526; IBA; IEA; ISO
- Esyt2 (extended synaptotagmin-like protein 2): enables, ISS; IBA; ISO
- Slc9a3 (solute carrier family 9 (sodium/hydrogen exchanger), member 3): enables, ISS; ISO
- Rag2 (recombination activating gene 2): enables, IDA PMID:18033247
- Sh3pxd2a (SH3 and PX domains 2A): enables, IMP PMID:12615925; IEA
- Fuz (fuzzy planar cell polarity protein): enables, IDA PMID:35427153
- Exoc8 (exocyst complex component 8): enables, ISO; IEA
- Bltp2 (bridge-like lipid transfer protein family member 2): enables, ISS
- Sh3yl1 (Sh3 domain YSC-like 1): enables, ISO; IBA; IEA
- Trpv1 (transient receptor potential cation channel, subfamily V, member 1): enables, ISS; ISO
- Itpr3 (inositol 1,4,5-triphosphate receptor 3): enables, IDA PMID:17327232; IBA; IEA
- Pitpnb (phosphatidylinositol transfer protein, beta): enables, IBA; ISO
- C2cd2l (C2 calcium-dependent domain containing 2-like): enables, ISS; IBA; IEA; ISO
- Snx18 (sorting nexin 18): enables, IDA PMID:21339182; IEA; IBA
- Dok7 (docking protein 7): enables, IDA PMID:20603078
- Snx16 (sorting nexin 16): enables, IEA; ISS; IBA; ISO
- Tnfaip8l3 (tumor necrosis factor, alpha-induced protein 8-like 3): enables, IDA PMID:25242044
- Tln1 (talin 1): enables, IMP PMID:20150896
- Intu (inturned planar cell polarity protein): enables, IDA PMID:35427153
- Snx1 (sorting nexin 1): enables, IEA; ISS; IBA; ISO
- Snx9 (sorting nexin 9): enables, IDA PMID:12917015; IEA; IBA; ISO
- Pitpnm1 (phosphatidylinositol transfer protein, membrane-associated 1): enables, IBA; IEA; ISO
- Snx5 (sorting nexin 5): enables, IEA; ISS; IBA; ISO
- Bcas3 (BCAS3 microtubule associated cell migration factor): enables, ISS; ISO

Genes annotated directly: enables, ISO (4):
- Ap2a2 (adaptor-related protein complex 2, alpha 2 subunit)
- Mcf2l (mcf.2 transforming sequence-like)
- P2rx2 (purinergic receptor P2X, ligand-gated ion channel, 2)
- Septin5 (septin 5)

Genes annotated directly: enables, ISS; IEA; ISO (14):
Tulp3, Hip1r, Gramd2a, Sftpd, Mtm1, Ccdc88a, Numa1, Fes, Appl1, Grb7, Hip1, Myo1e, Pask, Appl2

Genes annotated directly: enables, IEA (43):
Arhgap32, Arhgap33, Gga1, Gga2, Gga3, Hgs, Hs1bp3, Kif16b, Ncf4, Nisch, Noxo1, Pik3c2a, Pik3c2b, Pik3c2g, Pld1, Pld2, Pxdc1, Pxk, Rps6kc1, Sgk3, Sh3pxd2b, Snx10, Snx11, Snx15, Snx20,
Snx21, Snx22, Snx24, Snx27, Snx29, Snx3, Snx30, Snx31, Snx32, Snx6, Snx7, Stam, Stam2, Tom1, Tom1l1, Tom1l2, Zcchc14, Zcchc2

Genes annotated directly: enables, IBA (7):
- Esyt1 (extended synaptotagmin-like protein 1)
- Esyt3 (extended synaptotagmin-like protein 3)
- Pard3 (par-3 family cell polarity regulator)
- Pard3b (par-3 family cell polarity regulator beta)
- Pitpnm2 (phosphatidylinositol transfer protein, membrane-associated 2)
- Plekhf1 (pleckstrin homology and FYVE domain containing 1)
- Plekhf2 (pleckstrin homology and FYVE domain containing 2)

Genes annotated directly: enables, IEA; IBA (5):
- Snx25 (sorting nexin 25)
- Snx33 (sorting nexin 33)
- Snx2 (sorting nexin 2)
- Snx14 (sorting nexin 14)
- Snx19 (sorting nexin 19)

Genes annotated directly: enables, IEA; ISO (4):
- Ing2 (inhibitor of growth family, member 2)
- Mitd1 (MIT, microtubule interacting and transport, domain containing 1)
- Phf12 (PHD finger protein 12)
- Snx12 (sorting nexin 12)

Genes annotated directly: enables, IEA; ISS; ISO (4):
Ncf1, Snx4, Snx17, Snx8
